RHAG (Homo sapiens): relations recorded in curated interaction databases

RHAG interacts with ANK1 (BioGRID/HPRD) [PMID 12719424]; CD47 (HPRD) [PMID 8563755]; CREB3L3 (IntAct/BioGRID) [PMID 32296183]; ERGIC3 (IntAct/BioGRID) [PMID 32296183]; FAM209A (IntAct/BioGRID) [PMID 32296183]; GYPB (HPRD) [PMID 8563755]; ICAM4 (HPRD) [PMID 8563755]; LMNA (BioGRID) [PMID 24623722]; SLC4A1 (HPRD) [PMID 12531814]; TEX29 (IntAct/BioGRID) [PMID 32296183]; UNC93A (IntAct/BioGRID) [PMID 32296183].